Gene list: bone disease
Species: Homo sapiens
Database: Harmonizome dataset GWASdb SNP-Disease Associations
Description: A connective tissue disease that affects the structure or development of bone or causes an impairment of normal bone function. (Human Disease Ontology, DOID_0080001)
Link: http://jjwanglab.org/gwasdb/gwasdb2/gwasdb2/go_trait/DOID:0080001
Set type: disease
Association: gene-disease associations by manual GWAS curation
Measurement: genetic association by data aggregation from genome-wide association and other genetic association studies

Genes (1319):
GC, SLC2A9, TSBP1, ABO, CYP2R1, WDR1, NUBP2, ABCG2, SORCS2, NADSYN1, BTNL2, DAB1, MICA, IL33R, FOXO3, HLA-DRA, MCM8, RBFOX1, KMT2C, SLC17A1, HCG23, CLNK, PKD2, PRRC2A, TAP2,
ADGRG5, SLC17A3, CARMIL1, TMEM150B, ZNF518B, WNT16, SLC17A4, TNXB, WLS, GCKR, CFB, LPP, IL18RAP, CCDC170, OPTN, HLA-DQA2, SLC22A11, SLC44A4, HLA-DQB2, AGER, HLA-DQB1, NOTCH4, SLC17A2, PBX2, HSPA1L,
IL18R1, MSH5, HLA-DQA1, SLC9A4, LY6G5C, AIF1, PPT2, UIMC1, LY6G6F, ATXN2, SLC22A12, HLA-C, C2, SLC16A9, TRIM31, SCGN, FAM3C, FNDC4, ERAP1, BLTP1, ATF6B, ATP6V1G2-DDX39B, LRP5, WHR1, INHBC,
CPED1, TRIM10, TRIM26, NRXN2, HROB, EGFL8, TRIM40, BAG6, HLA-DOB, APOM, SLC9A2, LOC100294145, FUBP3, PRKN, HLA-DPA1, ARID5B, RNF5, IL23R, PDZK1, SH2B3, GTF3C2, EHMT2, R3HDM2, SP7, GPSM3,
BBS9, IL1R1, SKIC2, TRIM38, MUC22, PTPN2, IFT172, HELQ, PRIM1, BRSK1, JAG1, DOK6, NFKBIE, TRIM46, RREB1, C6orf47, PPP1R11, CCR6, TRIM15, SMG6, TLK1, H1-2, HLA-B, AGBL4, IL36R,
MAP4K2, HNF4G, HLF, H2AC4, ATAT1, DCSTAMP, A1CF, RHBDL2, HFE, AXIN1, H3C2, MEPE, MPP7, PTPRD, HCG18, HLA-DPB1, LIN28B, EIF2B4, MARK3, ZNF513, ETS1, PPM1G, AGPAT1, SFMBT1, HOXC4,
RIN3, PRRT1, SPP1, ZMIZ1, SNX17, NRBP1, RPS6KA5, ZNF483, TAGAP, VARS1, PSORS1C1, H4C3, IDUA, IGF1R, H2BC1, HLA-DOA, DNM3, ASH2L, MUCL3, ADGRG6, BRD2, DLGAP1, PML, H1-6, TNFRSF11B,
HCG26, FHIT, TRAF1, POLR1HASP, RNF115, SPRED2, OVOL1, WDFY4, STAT4, CHN2, RXRG, LY6G6C, FTO, NELFE, VARS2, PCDH9, SKOR2, GDF5, UBE2Q2, PUS10, POLG, VPS52, ZNF512, SPATA31H1, PSMB8,
NME8, MAGI3, KIRREL3, ANXA3, BAZ1B, GPANK1, TRIM39, SLC4A1AP, ABCA13, FMN2, ENOX1, NR5A2, UQCC2, IP6K3, REL, ANTXR2, UNC5C, ADGRV1, TBC1D1, MYO18B, SPTBN1, LEKR1, TBC1D8, KIF21B, RYR3,
CDH13, TNR, MCTP1, CCHCR1, SYCP2L, TGFBR3, RORA, GPN1, DSCAM, ANKRD55, SAXO1, IL2RA, DOT1L, HLA-DMB, METAP1D, H4C2, GALNT18, NRG1, CD247, DCDC1, LRP1B, ATP6V1G2, DLG2, RELN, OPCML,
COL11A1, CSMD1, ASIC2, TNPO3, TBL2, PARD3B, CNTLN, MAPT, MLXIPL, SF1, ESR1, TNFSF11, RSBN1, PTPRT, GPATCH1, FARP1, CAST, TUT7, MAGI2, FLJ32955, TDRD3, CCDC85A, KAT5, VSTM4, ARID1B,
TLL1, MSRA, DSCAML1, CNTNAP2, CD160, DHX16, DKK3, PDXDC1, GLT8D1, SHISA9, NLGN1, RBFOX2, YDJC, PRKCB, BACH2, TRHR, USF3, NFKBIL1, LINGO2, ALDH18A1, H2AC1, BCL2L15, PSMB9, SEMA6D, NRG4,
PDE2A, SYNGAP1, MMEL1, CCSER2, PYGM, ABI3BP, MSH2, PADI2, CAMK2B, EXO1, NUP205, WIPF1, GALNTL6, PTPRM, BCAT1, THSD7B, CPN1, NLRP11, MPV17, PVT1, SLC39A11, TMEM263, CNTN4, BCL7B, LMX1A,
TRIM54, MCCD1, USP3, LIMCH1, CSNK2B, DDX39B, WWOX, CLIC1, VWA7, SLC9A9, ZBTB22, ALDH7A1, ITPR3, COL11A2, SNHG32, NCK2, ICOSLG, VPS13B, OTOGL, ERC2, SGCD, ATP10B, BABAM2, CD40, HSD17B8,
LST1, FBN2, MUC1, AIRE, PRKAG2, PPT1, CDKAL1, GNL3, RTKN2, PTPN22, ICOS, CRTC1, PHTF1, FOXP1, CAMK1D, CASTOR1, ABCF2, PLEK, GAB2, ARHGAP31, MEF2C, EPHA5, SHMT2, CRHR1, CTLA4,
BCAS3, UBASH3A, BEGAIN, ATP8A1, TRIM66, ROBO2, CDH23, ORC4, HCG27, PRKG1, STK24, SAMD12, KIF5A, ATP6V1B1, ADAM19, LOC100287329, UBE2L3, POLR3C, OCA2, FTCDNL1, HDAC5, PADI4, ADAMTS18, SEC24B, RBM6,
MCF2L, C5, ANO6, PTBP3, ANK2, PIGN, CCL27, COL6A4P1, ACVR2A, TNF, COL4A2, NXPH4, GBA1LP, MBD5, MBP, RPL13A, CNTN6, AP5B1, SLC5A6, KLHDC8B, MAP3K4, FLRT1, C8orf34, NUDT17, LBX1,
MECOM, RAP1A, PSMA4, MACIR, AVL9, MAML2, FAM107A, KCNT2, NRCAM, ELMO1, MIMS1, NUSAP1, KDM3B, SPSB1, ZKSCAN4, CNTFR, PHF21A, DUS4L, JAKMIP1, CDSN, NKAPL, CD84, COG5, HNF1A, ZSCAN26,
ZWINT, PPP1R10, KPNA3, RNF39, INSR, TIMMDC1, SLC25A43, EEFSEC, AKT3, RIT2, PPM1H, REEP3, MICB, LTF, OR12D3, RAB14, TNFAIP3, AKAP6, RTP3, GNL1, JMJD1C, CEP89, SLC7A1, MDGA2, DENND1B,
FADS1, XKR9, OLFM2, QRICH2, UQCC1, RSPH14, BANP, CLSTN2, GABBR1, NRBF2, C6orf15, PNP, DDX6, ITGA4, SLC6A11, ADGRA2, SLC14A2, ECE2, ZNF175, PGBD1, DAXX, IRF5, HIVEP3, CTIF, LOC401324,
CPNE4, SLC8A1, ASB15, PHACTR3, CYP19A1, SOX6, OSBPL1A, PRKCH, PDS5A, MDC1, COL2A1, PSORS1C3, RPS18, TSPAN5, ZNF302, STMN2, SPOCK1, MOB3B, TAPBP, LRRC2, PAPOLA, TLE4, N4BP1, PLEKHA1, SH3BP5,
MFHAS1, SCN3A, CKAP5, ACKR1, ETFA, FRK, NAV3, TCF19, ISG20, IBSP, LOC100130458, IFI16, NRM, GPC6, LOC100133286, FGFR2, RCHY1, SORBS2, MYOF, NTN1, ZSCAN31, CEP128, PCM1, CARD9, VTCN1,
SLC22A7, LOC100507377, CTNNBL1, TACR3, CYP2C8, ZNF165, IL6R, BTN2A1, GRIN2A, FMN1, TSHR, PRICKLE1, UBN2, IL11RA, SENP6, EFEMP1, GSAP, UBXN4, VPS45, TRAF3IP2-AS1, UGT3A2, PLCL1, PFKP, IL21R, GCH1,
CTNNA3, DNAH10, NRG3, B3GALNT1, UMOD, IQCH, PON1, ARHGEF3, USP2, ZKSCAN8P1, CD28, LRP4, PTK7, SEMA6B, TRPS1, TRAPPC9, CD2AP, PLEKHA7, PDE10A, ASTN2, LOC339862, HYCC1, PHACTR1, MAST4, CATSPER3,
LOC643770, RBMS3, DCLRE1C, SPATA6L, SPATA31E1, AUP1, HK2, GRB10, DYNC1H1, UNC13C, CNTNAP4, RERE, BMPR2, F5, TP63, KLHL5, HBG2, TBC1D31, LEMD2, CHST11, CCDC102B, CNDP1, ETFB, AOPEP, REDIC1,
SHISAL1, HTR4, DYNC1I1, UHRF2, HPCAL1, CEP43, RNASET2, MLN, PIGZ, KCNH8, CFL1, CACNG4, ABLIM3, SPMIP2, AGAP1, CERS6, RAB40C, STOX1, SLCO1C1, PRL, PIGQ, CDK6, MALRD1, CAMK2D, DNAI1,
ACER1, LMBRD2, FGF14, SPTLC3, ACAN, NUFIP1, LAMA1, ADGRB3, DCDC2, GPALPP1, NGF, TSPYL5, ENAH, MRPS31, PDE4D, ZRANB3, SCN7A, C1QTNF2, ZFHX4, SGIP1, TENM2, BLK, MYH14, R3HDM1, ZBTB38,
LCT, ENHO, OR2W1, SPSB4, BAX, SLC2A11, HPSE2, PAPOLG, PEAK1, BLM, TUSC3, HLCS, ANTXR1, EIF3F, MN1, ALPL, RNF44, FRAS1, TRHDE, SLC48A1, PRKCE, SLC71A2, GSN, MYT1, PARVA,
RSPO2, PPP1R18, OLFM3, SPCS2, PPP2R3C, LZTR1, LOC100505938, LOC728755, EMILIN2, WWC1, TRAF3IP2, ARL15, CALN1, NKX2-1, ARL8B, SLAIN2, HSPA14, TRIM41, CDK5RAP2, ALX4, TAF1B, NHERF1, CDH5, SULT2B1, TBC1D22A,
CCDC91, RGMA, RAB3GAP1, NRP1, CTNND2, CES5A, CDNF, ERBB4, GNA12, SPHKAP, EIF4E3, APCDD1, ARHGAP26, NACA2, EYS, EDAR, NSRP1, OSBPL2, SMIM23, HLA-F-AS1, PDZRN4, KRT82, PPA2, NTMT1, LOC285819,
MMP16, ADAMTS1, CDKL1, COLEC12, ERCC4, GNAO1, LIMS1, ALDH1A2, FREM1, BAZ1A, GNA14, ANAPC4, GRK5, CSF2RB, RASSF8, C9orf152, DACH1, SHKBP1, SEC14L5, GRIK4, MPRIP, SLC9A8, EMSY, FOXO1, ARB2A,
LOC100506446, YTHDC2, RASGRP2, FAM135B, TMEM135, ZNF789, NPAT, DEPDC5, ATP10D, BANK1, DNAH8, CHRND, PPP6C, PARD3, ZNF385B, FRA10AC1, ACSF3, VCAN, LOC100507175, LLGL1, MYO16, DGKQ, GLIS3, DLGAP2, DAPP1,
TRPC1, SLC12A3, TIAM2, CNST, GAB1, POU5F1, PRR16, GYPC, RERG, ST6GALNAC3, LINC00303, MXD3, PHF20L1, NUDCD1, PRDM5, SCML4, PLPPR1, KAZN, KCNAB2, CREB3L2, SDK1, LYN, ADAMTS17, ZNF667, SARNP,
ANK3, PCDH7, CALHM4, ZNF438, PDE7B, TLR1, ARMS2, OSMR, PDC, MVB12A, MUS81, FA2H, CCDC146, SLC38A7, DARS1, PSMB2, INF2, AMFR, PALM2AKAP2, CALCR, LOC643542, SP100, ELF5, RNF152, LY6G6D,
ELOVL6, MYH13, RXFP2, RANBP17, NELL1, NTRK3, FRMD4A, JAZF1, CCDC83, NTM, MICAL3, CDC42BPB, SOAT1, MTUS2, PPARD, MARCHF8, ESRRG, COL28A1, CHL1, CAPN7, GRAMD1B, IPO8, AFF3, SGCG, CNTN5,
SHISAL2A, OFCC1, KANSL1L, KRT84, SLC26A5, TATDN3, NPAS2, C12orf42, EFNA5, GRIK2, AUH, CATSPERB, MAP2K6, SDK2, SLCO3A1, TNFRSF1A, FOXK1, ANKRD12, DYNC2H1, PIK3CB, GPR137B, KCNJ6, EPAS1, VIT, ADCY8,
LAMB4, NELL2, RAB5A, CAMKMT, FIBP, GET1, CELF2, TMC1, OARD1, SLIT2, LRP11, COA8, WDR7, CSMD2, TASP1, NRP2, NACC1, TGFB2, NFRKB, KRT73, LINC00540, LSM4, CSNK2A2, NXPH1, NCKAP5,
DNAH9, TESK2, ADAMTS16, LOC100128714, PLCB1, CALCA, ME2, PACRG, MAP3K19, DAZAP1, STK32B, SOX5, LAMA3, LOC729506, CSN1S2AP, WDR62, ST6GAL1, SERPINE2, FLJ46010, PHF2, TIRAP, TCF12, MUC21, CHGB, IL1RAP,
SCCPDH, REST, RPGRIP1L, LRRC41, IFT80, KIF26B, KLHL3, HLA-DMA, HNF4A, CLEC2D, DGKB, NAALAD2, PID1, BMPER, GRID1, TFB1M, GABRG3, MACF1, BDKRB2, SVEP1, RWDD1, ADARB2, F13A1, MMP20, HM13,
ZFP57, EEF1DP3, THYN1, DEXI, TPTEP1, RSPH4A, PNPLA6, TLN2, CTDSPL, DMRTB1, ETV7, RNLS, DNER, FMNL2, BTBD10, THADA, RHOG, OR8A1, ADRA1B, TCF4, ACMSD, ANO2, CLASP2, PDSS1, KCNK12,
KIAA1217, TSPAN15, SLCO1B7, MKRN2, RWDD4, ATP8A2, MEGF11, PTPN1, PANK4, PEBP4, EIF4G1, WSCD2, CMTM8, HTR7, NCOA7, PPHLN1, ABR, GSTM1, GOLGB1, RIPK4, ATP10A, ADAD1, SARM1, CREB5, MOG,
TEKTL1, ZNF460, ABCB1, SWAP70, LSS, GRAMD4, RRBP1, MTMR2, PTPRC, DENND1A, ARHGEF18, SH3BP2, KCNS3, TTC28, NHSL1, TANC1, OSBP2, DPP10, FLT1, LRBA, ZSCAN23, KPNA5, NMT1, CLVS1, CCM2,
TCF7L1, ELL, CDCP1, KCNH5, CLEC4A, MGLL, HNF1B, SLAMF6, ZNF704, PLEKHG1, DTWD2, CETP, CYFIP1, ANXA6, ROR1, DCAKD, FAM13A, PTCD3, RAF1, NALF1, GOLM1, EXOC4, ALOX5, FYB1, SPATA2L,
PRMT1, ATP9A, NOX3, GRM7, ADGRE4P, NUP58, BNC2, TM7SF2, ECI2, CPN2, GABRR2, PBX1, PLCE1, CARM1, GDPD5, LOC285423, KAT2B, PDE1B, FUT2, TRRAP, PLPPR5, THSD4, DPY19L1P1, RNH1, RAI14,
DDX31, MCM3AP, PCSK2, B4GALNT3, KCMF1, MCC, AP3D1, TMEM232, STPG2, RPS6KB1, COL1A2, JDP2, ZNF160, SLC5A12, RPS6KA2, PCAT4, CTNNA2, SLC28A1, TMEM97, TSPAN9, RAP1GAP2, PMP22, ATG5, ADGRL4, ALDH1L1,
EML6, PTPRS, RAC1, MACROD2, ZNF365, BACE2, WWP2, LOC100288974, IGSF5, CARD8, ALOX15, CSRP1, FER, RCOR1, TSHZ2, AHI1, PXT1, TMEM51, XYLT1, SLX4IP, AQR, TMEM178A, GAD2, COG6, LOC100505718,
TMEM132C, AMBRA1, EXPH5, LOC100506274, PAIP2B, CELF6, TSNARE1, CCDC162P, LRRFIP1, BOLA3-DT, BBOX1, BEAN1, NDUFA11, AMPH, PCNT, TBX21, GFRA1, SORCS3, GSDMB, USP47, LMNTD1, ZFAND4, ZRANB2-DT, NPAS3, MBL2,
IL2RB, GTF3C3, AGTR1, TPH2, SIGLEC6, MGAT5B, TNIK, PSAT1, LRRTM4, LHFPL6, FNDC1, ZNF516, CPVL, LOC285889, OLFM4, ABTB3, ZNF608, CACHD1, PRKCA, GABRB1, FAT1, PITRM1, KCTD10, WRN, ARHGAP22,
CACNA2D3, EYA4, LARGE1, PLA2G4E, ARHGAP8, NAALADL2, SGF29, PCID2, UPF2, ISM1, BRI3BP, WARS2, LINC00578, DIRC3, LINC01121, IL20RA, OR51A7, SMCO4, SEMA5A, AUTS2, GOSR1, COL14A1, TNFRSF1B, FARS2, PRKCZ,
FABP6, NTRK2, EFCAB11, CDK14, PROX1-AS1, GLRA3, ESPL1, ARHGAP44, ASIC5, EXT1, PRIMPOL, TACC2, SCHIP1, PDGFD, PLD5, CYP4F8, TRIOBP, POLR1D, SGPL1, FGF1, CCDC148, ADGRL2, MCUB, ELK3, ITK,
PKM, CNBD1, CRMP1, RAE1, MEG8, FCRLA, GPR37L1, IQCJ, IQCJ-SCHIP1, PRPF31, SYT6, TPST2, BCHE, LOC730102, ASB13, PHLDB2, MCF2L2, ALKBH8, GRM8, SLC24A4, NOL10, ZNRF3, SH3YL1, GOLIM4, TMEM176A,
REC114, PDSS2, LRRC69, NUP93, TEC, PDZD2, GPR176, SLC6A1, AKNA, TVP23C, GMDS, KLHL28, ROR2, OBSCN, TLCD3A, CHFR, LOC283299, MYO9A, FAM167A, ENPP6, MAMDC2, TNN, NOS1AP, ENPP2, PARP6,
NFIA, CSF1R, CUL5, N4BP2, AGBL1, KCNA2, GIGYF2, CLDN10, EGF, OR51B6, BPGM, SMC5, RRAGD, PLCXD2, AAAS, ABHD10, ARHGAP25, SLC26A7, PDE1C
